Relations of Homo sapiens USP10 in curated interaction databases, through Pathway Commons

USP10 interacts with AARSD1 (IntAct/BioGRID) [PMID 28514442, 33961781]; ACE2 (BioGRID) [PMID 36057605]; AICDA (BioGRID) [PMID 34983926]; AIFM1 (BioGRID) [PMID 32382008]; AKT1 (BioGRID) [PMID 34983926]; ANKRD28 (IntAct/BioGRID) [PMID 24255178, 28514442, 29395067, 33961781]; ANKRD44 (IntAct/BioGRID) [PMID 28514442, 29395067, 33961781]; ANKRD52 (IntAct/BioGRID) [PMID 28514442, 29395067, 33961781]; AR (BioGRID) [PMID 16368182]; ARMC5 (BioGRID) [PMID 35687106]; ASCC3 (BioGRID) [PMID 32382008]; ATG4B (BioGRID) [PMID 35271311]; AURKA (BioGRID) [PMID 33669244]; BCAR1 (IntAct) [PMID 28007913]; BECN1 (IntAct) [PMID 20562859]; BIRC3 (BioGRID) [PMID 30948266]; BMI1 (IntAct) [PMID 34316702]; BRD4 (BioGRID) [PMID 31239290, 32416067]; BRD7 (BioGRID) [PMID 30940648]; BTRC (BioGRID) [PMID 36199071]; CAD (BioGRID) [PMID 32382008]; CAPRIN1 (BioGRID) [PMID 24981860, 29395067, 35271311]; CCAR2 (BioGRID) [PMID 32382008]; CCND1 (BioGRID) [PMID 33184448]; CCNF (BioGRID) [PMID 36114006].
USP10 interacts with CCT3 (BioGRID) [PMID 32382008]; CD36 (BioGRID) [PMID 33197885]; CDC5L (IntAct/BioGRID) [PMID 20467437]; CELF1 (IntAct/BioGRID) [PMID 19615732]; CFTR (IntAct/BioGRID) [PMID 19398555, 20215869, 21455491, 22904170, 35156780, 36012204]; CGAS (BioGRID) [PMID 30471916]; CIT (BioGRID) [PMID 31586073]; CKAP4 (BioGRID) [PMID 32382008]; CKAP5 (BioGRID) [PMID 32382008]; CPSF6 (BioGRID) [PMID 32382008]; CSDE1 (BioGRID) [PMID 29395067]; CTNNB1 (BioGRID) [PMID 30323974]; CUL3 (BioGRID) [PMID 35563538]; CUL4A (BioGRID) [PMID 30945288]; CUL4B (BioGRID) [PMID 30945288]; CYLD (BioGRID) [PMID 27591049]; DAZL (BioGRID) [PMID 29395067]; DDRGK1 (BioGRID) [PMID 32160526, 32807901]; DDX1 (BioGRID) [PMID 29395067]; DDX3X (BioGRID) [PMID 29395067]; DHX9 (BioGRID) [PMID 32382008]; DOT1L (BioGRID) [PMID 35850772]; DRG1 (BioGRID) [PMID 35271311]; ECT2 (BioGRID) [PMID 31586073]; EDEM1 (BioGRID) [PMID 32423001].
USP10 interacts with EFTUD2 (BioGRID) [PMID 28515276]; EIF2A (BioGRID) [PMID 32382008]; EIF2S2 (BioGRID) [PMID 32382008]; EIF3A (BioGRID) [PMID 32382008]; EIF3C (BioGRID) [PMID 32382008]; EIF3D (BioGRID) [PMID 32382008]; EIF3G (BioGRID) [PMID 35271311]; EIF3L (BioGRID) [PMID 32382008]; EIF4A1 (BioGRID) [PMID 29395067]; EIF4A2 (BioGRID) [PMID 29395067]; EIF4G1 (BioGRID) [PMID 19615732, 27003362, 27022092, 32382008]; EIF4G3 (IntAct/BioGRID) [PMID 19615732, 32382008]; ENO1 (BioGRID) [PMID 31511647]; ESR1 (IntAct/BioGRID) [PMID 31527615, 33731348]; FAM98A (BioGRID) [PMID 29395067]; FASN (BioGRID) [PMID 32382008]; FBXW7 (BioGRID) [PMID 33658012]; FMR1 (IntAct/BioGRID) [PMID 29395067, 32525608]; FSCN1 (BioGRID) [PMID 31298480]; FXR1 (BioGRID) [PMID 29395067, 32382008]; FXR2 (BioGRID) [PMID 29395067]; FZR1 (BioGRID) [PMID 33306668]; G3BP1 (IntAct/BioGRID/HPRD) [PMID 11439350, 19615732, 21455491, 23230274, 23279204, 24981860 and 19 more]; G3BP2 (IntAct/BioGRID) [PMID 19615732, 23279204, 24981860, 25416956, 26186194, 27022092 and 13 more]; GAR1 (IntAct/BioGRID) [PMID 19615732].
USP10 interacts with GEMIN5 (BioGRID) [PMID 32382008]; GFAP (IntAct/BioGRID) [PMID 28514442, 32814053]; GRB7 (BioGRID) [PMID 34718347]; GSPT1 (BioGRID) [PMID 35271311]; H2AC20 (BioGRID) [PMID 21245042]; HABP4 (BioGRID) [PMID 28695742, 29395067]; HDAC6 (BioGRID) [PMID 32382008]; HDAC7 (BioGRID) [PMID 36163081]; HDLBP (BioGRID) [PMID 36244648]; HECW2 (BioGRID) [PMID 24163370]; HELZ (BioGRID) [PMID 29395067]; HMGA1 (BioGRID) [PMID 35163710]; HNRNPL (BioGRID) [PMID 28611215, 32382008]; HNRNPLL (BioGRID) [PMID 34133714]; HNRNPU (BioGRID) [PMID 32382008]; HSPA12B (BioGRID) [PMID 33957083]; HSPA1A (BioGRID) [PMID 32382008]; HSPA1B (BioGRID) [PMID 32382008]; HSPA5 (BioGRID) [PMID 32382008]; HSPA7 (BioGRID) [PMID 32382008]; HSPA8 (BioGRID) [PMID 32382008]; HSPA9 (BioGRID) [PMID 32382008]; IARS1 (BioGRID) [PMID 32382008]; IBTK (IntAct/BioGRID) [PMID 26496610]; ID1 (BioGRID) [PMID 35636624].
USP10 interacts with IFI16 (IntAct/BioGRID) [PMID 25665578, 31665637]; IGF2BP1 (BioGRID) [PMID 29395067, 32382008]; IGF2BP2 (BioGRID) [PMID 29395067, 32382008]; IGF2BP3 (BioGRID) [PMID 29212181, 32382008]; IKBKG (IntAct/BioGRID) [PMID 24270572, 25861989]; JPH3 (IntAct) [PMID 32814053]; JUN (IntAct) [PMID 25609649]; KARS1 (BioGRID) [PMID 32382008]; KIF14 (BioGRID) [PMID 31586073]; KLF4 (BioGRID) [PMID 31748695]; KLHDC3 (IntAct/BioGRID) [PMID 26186194, 28514442, 33961781]; KMT2E (BioGRID) [PMID 26678539]; KNTC1 (BioGRID) [PMID 29395067]; LARP1 (BioGRID) [PMID 32382008]; LARP4 (BioGRID) [PMID 29395067]; LARP4B (BioGRID) [PMID 29395067]; LIN28A (IntAct) [PMID 34816099]; LMNB1 (BioGRID) [PMID 35271311]; LRRK2 (IntAct) [PMID 31046837]; LSM14A (BioGRID) [PMID 29395067]; MAB21L2 (IntAct/BioGRID) [PMID 30833792]; MAP1LC3B (BioGRID) [PMID 33577797]; MAP4 (BioGRID) [PMID 32382008]; MAP4K3 (BioGRID) [PMID 32640226]; MAPRE1 (BioGRID) [PMID 35271311].
USP10 interacts with MAPT (BioGRID) [PMID 35987808]; MDM2 (BioGRID) [PMID 20096447]; METAP2 (BioGRID) [PMID 35271311]; METTL14 (BioGRID) [PMID 36597993]; MEX3B (BioGRID) [PMID 29395067]; MKRN2 (BioGRID) [PMID 29395067]; MRTFA (BioGRID) [PMID 37199168]; MSH2 (BioGRID) [PMID 26975374]; MSI2 (BioGRID) [PMID 30604502]; MYC (IntAct/BioGRID) [PMID 21150319, 35013218, 36424410]; NAA40 (BioGRID) [PMID 33916271]; NLRP7 (BioGRID) [PMID 33838681]; NOP56 (IntAct/BioGRID) [PMID 26496610]; NOTCH1 (BioGRID) [PMID 30975888]; NPM1 (IntAct/BioGRID) [PMID 26496610, 35271311]; NTRK1 (BioGRID) [PMID 25921289]; NUFIP2 (BioGRID) [PMID 24981860, 29395067]; NUPR1 (BioGRID) [PMID 32780723]; OPTN (BioGRID) [PMID 33545068]; OTUD4 (BioGRID) [PMID 32382008]; PABPC1 (BioGRID) [PMID 23230274, 27022092, 29395067, 32382008]; PABPC4 (BioGRID) [PMID 32382008]; PARP1 (BioGRID) [PMID 32382008]; PCGF5 (BioGRID) [PMID 34133714]; PCNA (BioGRID) [PMID 24768535, 34914965].
USP10 interacts with PDZD9 (BioGRID) [PMID 24981860]; PHB1 (BioGRID) [PMID 27025967]; PHLPP1 (BioGRID) [PMID 33397691]; PLEKHA4 (BioGRID) [PMID 31091453]; PML (BioGRID) [PMID 34795231]; PPP1R14B (BioGRID) [PMID 36484700]; PPP4R2 (IntAct/BioGRID) [PMID 28514442, 33961781]; PPP4R3A (IntAct/BioGRID) [PMID 28514442, 33961781]; PPP6C (BioGRID) [PMID 29395067]; PPP6R1 (IntAct/BioGRID) [PMID 24255178, 28514442, 29395067, 33961781]; PPP6R2 (IntAct/BioGRID) [PMID 28514442, 29395067, 33961781]; PPP6R3 (BioGRID) [PMID 24255178, 29395067]; PRKAA1 (BioGRID) [PMID 26876938, 30056112]; PRKAA2 (BioGRID) [PMID 26876938]; PRKAR1A (IntAct/BioGRID) [PMID 31980649]; PRKD1 (IntAct/BioGRID) [PMID 31980649]; PRKN (BioGRID) [PMID 35256949]; PRMT1 (BioGRID) [PMID 34728620]; PSPC1 (BioGRID) [PMID 35271311]; PTEN (BioGRID) [PMID 24270891, 28852924, 30056112, 34416231]; PTGES3L-AARSD1 (IntAct/BioGRID) [PMID 28514442, 33961781]; PUF60 (BioGRID) [PMID 32382008]; PUM1 (BioGRID) [PMID 29395067]; RACK1 (IntAct/BioGRID) [PMID 32296183, 34133714, 35271311]; RAD51 (IntAct/BioGRID) [PMID 25640309].
USP10 interacts with RAF1 (BioGRID) [PMID 36244648]; RARA (BioGRID) [PMID 26496610, 35271311]; RARS1 (BioGRID) [PMID 32382008]; RBM10 (BioGRID) [PMID 32382008]; RBM15 (BioGRID) [PMID 37199168]; RBM42 (BioGRID) [PMID 35271311]; RBM8A (BioGRID) [PMID 35271311]; RC3H1 (BioGRID) [PMID 30209976]; RC3H2 (BioGRID) [PMID 30209976]; RCBTB2 (BioGRID) [PMID 35271311]; RFC2 (BioGRID) [PMID 35791074]; RNF113A (BioGRID) [PMID 35819319]; RNF168 (BioGRID) [PMID 27558965]; RPL10 (IntAct/BioGRID) [PMID 26496610]; RPL5 (BioGRID) [PMID 35271311]; RPN1 (BioGRID) [PMID 32382008]; RPS10 (BioGRID) [PMID 29395067]; RPS16 (BioGRID) [PMID 35271311]; RPS20 (BioGRID) [PMID 34079125]; RPS3A (BioGRID) [PMID 29395067]; RPS6 (BioGRID) [PMID 27022092]; RTCB (BioGRID) [PMID 32382008]; RUVBL1 (BioGRID) [PMID 32382008]; RUVBL2 (BioGRID) [PMID 32382008]; SCNN1A (BioGRID/HPRD) [PMID 18632802].
USP10 interacts with SCNN1G (HPRD) [PMID 18632802]; SERBP1 (BioGRID) [PMID 28695742, 29395067, 34079125]; SF3B1 (BioGRID) [PMID 32382008]; SF3B3 (BioGRID) [PMID 26344197]; SIRT6 (BioGRID) [PMID 24169447, 29698567, 34244565]; SKP2 (BioGRID) [PMID 34599966]; SLC16A11 (IntAct) [PMID 28666119]; SLC18B1 (BioGRID) [PMID 35271311]; SLC9A3 (BioGRID) [PMID 33095475]; SMAD4 (BioGRID) [PMID 31721429]; SMU1 (BioGRID) [PMID 32382008]; SNAI1 (BioGRID) [PMID 28067227, 31911859]; SNAI2 (BioGRID) [PMID 29803676]; SNCA (BioGRID) [PMID 30469013]; SND1 (BioGRID) [PMID 29395067]; SNRNP200 (BioGRID) [PMID 32382008]; SNRNP70 (BioGRID) [PMID 29802200]; SNX3 (BioGRID/HPRD) [PMID 18632802]; SOX21 (BioGRID) [PMID 36335356]; SOX21-AS1 (BioGRID) [PMID 36335356]; SPOP (BioGRID) [PMID 32905556]; SPTAN1 (BioGRID) [PMID 32382008]; SPTBN1 (BioGRID) [PMID 32382008]; SQSTM1 (BioGRID) [PMID 30469013, 31501480]; SRP19 (BioGRID) [PMID 35271311].
USP10 interacts with SRP68 (BioGRID) [PMID 35271311]; SRP72 (BioGRID) [PMID 35271311]; STAU1 (BioGRID) [PMID 36232890]; STIP1 (BioGRID) [PMID 33239621]; TAB1 (BioGRID) [PMID 32382008]; TANK (BioGRID) [PMID 25861989]; TARDBP (BioGRID) [PMID 20020773, 35007165]; TBP (BioGRID) [PMID 26393420]; TBX21 (BioGRID) [PMID 24845384]; TBX3 (BioGRID) [PMID 27684187]; TDRD3 (BioGRID) [PMID 29395067]; THUMPD3 (BioGRID) [PMID 29395067]; TIPARP (BioGRID) [PMID 35439318]; TOP3B (BioGRID) [PMID 29395067, 34709727]; TP53 (BioGRID) [PMID 20096447, 24998844, 30067985, 30940456, 32807901, 35351136]; TRAF4 (BioGRID) [PMID 30940456]; TRAF6 (BioGRID) [PMID 25861989]; TRIM11 (BioGRID) [PMID 29581427]; TRIM25 (BioGRID) [PMID 29395067, 34416231]; TRIM67 (BioGRID) [PMID 36215168]; TRNAU1AP (BioGRID) [PMID 34133714]; TRPM8 (BioGRID) [PMID 22939629]; TSKS (BioGRID) [PMID 22939629]; U2SURP (BioGRID) [PMID 32382008]; UBAP2L (BioGRID) [PMID 29395067].
USP10 interacts with UBC (BioGRID) [PMID 19398555, 23287719, 29576527, 33141564, 34129829]; UBE2S (BioGRID) [PMID 22939629]; UFL1 (BioGRID) [PMID 32807901]; ULK1 (IntAct/BioGRID) [PMID 20562859]; UNK (BioGRID) [PMID 29395067]; UPF1 (BioGRID) [PMID 29395067, 32382008]; USP15 (BioGRID) [PMID 22939629]; USP39 (BioGRID) [PMID 32382008]; VCP (BioGRID) [PMID 23383273]; WAPL (BioGRID) [PMID 22939629]; WDR5 (BioGRID) [PMID 33022573]; WWP2 (BioGRID) [PMID 31048545]; WWTR1 (BioGRID) [PMID 32217697]; XRCC6 (BioGRID) [PMID 32382008]; YAP1 (BioGRID) [PMID 29891922, 31511647, 32217697]; YBX1 (IntAct/BioGRID) [PMID 23986595, 25497084, 26343856]; YTHDF1 (BioGRID) [PMID 29395067]; YTHDF2 (BioGRID) [PMID 29395067]; YTHDF3 (BioGRID) [PMID 29395067]; ZBTB10 (BioGRID) [PMID 30629181]; ZBTB18 (IntAct) [PMID 35800763]; ZC3H12A (IntAct/BioGRID) [PMID 24270572, 25861989]; ZC3H18 (BioGRID) [PMID 22939629]; ZC3H7A (BioGRID) [PMID 29395067]; ZC3HAV1 (BioGRID) [PMID 29395067].
USP10 interacts with ZEB1 (BioGRID) [PMID 29119051]; ZNF281 (BioGRID) [PMID 22939629]; ZRANB1 (BioGRID) [PMID 35944360].